ABalaaapar
Caenorhabditis elegans, Alliance of Genome Resources curated wild-type expression

embryonic cell

Identifier: WBbt:0006248
Parent terms: is a embryonic cell

Genes expressed here (2):
- egl-18 (Putative transcription factor egl-18): (Nematoda Life Stage, in situ reporter) PMID:11532911
- elt-6 (Transcription factor elt-6): (Nematoda Life Stage, in situ reporter) PMID:11532911
